# Autophagy - animal

Organism: Mus musculus
Source: miEAA, KEGG mature

microRNAs (269):
mmu-miR-152-3p, mmu-miR-7b-5p, mmu-miR-669g, mmu-miR-450b-3p, mmu-miR-1b-5p, mmu-miR-706, mmu-miR-1898, mmu-miR-466c-3p, mmu-miR-3074-2-3p, mmu-miR-495-3p, mmu-miR-326-3p, mmu-miR-3064-3p, mmu-miR-878-5p, mmu-miR-148a-3p, mmu-miR-466a-5p, mmu-miR-3473a, mmu-miR-5099, mmu-miR-223-3p, mmu-miR-30e-5p, mmu-miR-693-5p, mmu-miR-425-5p, mmu-miR-146a-5p, mmu-miR-486a-5p, mmu-miR-297b-5p, mmu-miR-146a-3p,
mmu-miR-503-5p, mmu-miR-3098-3p, mmu-miR-804, mmu-miR-1967, mmu-miR-208a-5p, mmu-miR-5110, mmu-miR-1193-3p, mmu-miR-155-5p, mmu-miR-511-3p, mmu-miR-466n-5p, mmu-miR-203-3p, mmu-miR-3089-5p, mmu-miR-3064-5p, mmu-miR-7078-3p, mmu-miR-324-3p, mmu-miR-212-3p, mmu-miR-697, mmu-miR-449b, mmu-miR-330-5p, mmu-miR-93-5p, mmu-miR-292a-5p, mmu-miR-26b-5p, mmu-miR-290a-5p, mmu-miR-99b-5p, mmu-miR-499-3p,
mmu-miR-421-3p, mmu-miR-3058-5p, mmu-miR-34b-5p, mmu-miR-217-5p, mmu-miR-466b-3p, mmu-miR-103-3p, mmu-miR-362-3p, mmu-miR-669a-3-3p, mmu-miR-216c-5p, mmu-miR-188-5p, mmu-miR-448-5p, mmu-miR-214-3p, mmu-miR-10b-5p, mmu-miR-211-5p, mmu-miR-466h-5p, mmu-miR-466o-3p, mmu-miR-181a-5p, mmu-miR-692, mmu-miR-139-5p, mmu-miR-6951-3p, mmu-miR-26a-5p, mmu-miR-101a-3p, mmu-miR-466m-3p, mmu-miR-1896, mmu-miR-291b-3p,
mmu-miR-16-5p, mmu-miR-15a-5p, mmu-miR-1897-3p, mmu-miR-1198-5p, mmu-miR-466f-3p, mmu-miR-125a-5p, mmu-miR-96-5p, mmu-miR-466f-5p, mmu-miR-1192, mmu-miR-210-3p, mmu-miR-3110-5p, mmu-miR-143-3p, mmu-miR-133a-3p, mmu-miR-410-3p, mmu-miR-1195, mmu-miR-1843a-5p, mmu-miR-3105-3p, mmu-miR-539-3p, mmu-miR-378a-3p, mmu-miR-466k, mmu-miR-883a-5p, mmu-miR-3572-3p, mmu-miR-136-5p, mmu-miR-376c-3p, mmu-miR-370-3p,
mmu-miR-126a-5p, mmu-miR-34c-5p, mmu-miR-499-5p, mmu-miR-696, mmu-miR-3085-3p, mmu-miR-466n-3p, mmu-miR-590-3p, mmu-miR-222-3p, mmu-miR-106a-5p, mmu-miR-1199-5p, mmu-miR-365-3p, mmu-miR-875-5p, mmu-miR-149-5p, mmu-miR-20b-5p, mmu-miR-199a-5p, mmu-miR-669m-5p, mmu-miR-669c-3p, mmu-miR-195a-5p, mmu-miR-151-5p, mmu-miR-3095-5p, mmu-miR-5101, mmu-miR-3102-5p, mmu-miR-467g, mmu-miR-466l-5p, mmu-miR-344d-3p,
mmu-miR-19a-3p, mmu-miR-124-3p, mmu-miR-20a-5p, mmu-miR-129-5p, mmu-miR-31-5p, mmu-miR-509-5p, mmu-miR-539-5p, mmu-miR-429-3p, mmu-miR-466l-3p, mmu-miR-3471, mmu-miR-494-3p, mmu-miR-717, mmu-miR-466j, mmu-miR-669b-5p, mmu-miR-126a-3p, mmu-miR-34a-5p, mmu-miR-669f-3p, mmu-miR-342-3p, mmu-miR-340-5p, mmu-miR-196b-5p, mmu-miR-568, mmu-miR-145a-5p, mmu-miR-466d-3p, mmu-miR-19b-3p, mmu-miR-298-5p,
mmu-miR-21a-5p, mmu-miR-381-3p, mmu-miR-144-3p, mmu-miR-674-5p, mmu-miR-142a-5p, mmu-miR-23a-5p, mmu-miR-10a-5p, mmu-miR-466f, mmu-miR-883b-3p, mmu-miR-346-5p, mmu-miR-544-5p, mmu-miR-466e-3p, mmu-miR-96-3p, mmu-miR-1904, mmu-miR-758-3p, mmu-miR-466d-5p, mmu-miR-125a-3p, mmu-miR-3059-5p, mmu-miR-466q, mmu-miR-449a-5p, mmu-miR-5125, mmu-miR-301b-3p, mmu-miR-18a-5p, mmu-miR-466m-5p, mmu-miR-216a-5p,
mmu-miR-101b-3p, mmu-miR-335-5p, mmu-miR-150-5p, mmu-miR-335-3p, mmu-miR-199a-3p, mmu-miR-466p-3p, mmu-miR-3473d, mmu-miR-1a-3p, mmu-miR-541-5p, mmu-miR-466i-5p, mmu-miR-374b-5p, mmu-miR-369-3p, mmu-miR-672-3p, mmu-miR-329-3p, mmu-miR-465b-5p, mmu-miR-350-3p, mmu-miR-497a-5p, mmu-miR-196a-5p, mmu-miR-1306-5p, mmu-miR-7a-5p, mmu-miR-344e-3p, mmu-miR-3964, mmu-miR-3569-3p, mmu-miR-342-5p, mmu-miR-3087-3p,
mmu-miR-465c-5p, mmu-miR-297c-5p, mmu-miR-452-3p, mmu-miR-17-5p, mmu-miR-7116-3p, mmu-miR-297a-5p, mmu-miR-297b-3p, mmu-miR-362-5p, mmu-miR-205-5p, mmu-miR-301a-3p, mmu-miR-666-3p, mmu-miR-665-3p, mmu-miR-3082-5p, mmu-miR-669a-3p, mmu-miR-1187, mmu-miR-1928, mmu-miR-574-5p, mmu-miR-883a-3p, mmu-miR-29c-3p, mmu-miR-9-5p, mmu-miR-1895, mmu-miR-296-3p, mmu-miR-3097-3p, mmu-miR-1955-3p, mmu-miR-351-5p,
mmu-miR-17-3p, mmu-miR-344f-3p, mmu-miR-182-5p, mmu-miR-1839-5p, mmu-miR-323-5p, mmu-miR-687, mmu-miR-1936, mmu-miR-760-5p, mmu-miR-451a, mmu-miR-466a-3p, mmu-miR-331-5p, mmu-miR-466p-5p, mmu-miR-339-5p, mmu-miR-683, mmu-miR-204-5p, mmu-miR-221-3p, mmu-miR-873a-5p, mmu-miR-210-5p, mmu-miR-7013-3p, mmu-miR-216b-5p, mmu-miR-484, mmu-miR-709, mmu-miR-466e-5p, mmu-miR-377-3p, mmu-miR-669m-3p,
mmu-miR-3105-5p, mmu-miR-703, mmu-miR-142a-3p, mmu-miR-449c-5p, mmu-miR-505-3p, mmu-miR-29b-3p, mmu-miR-467f, mmu-miR-465a-5p, mmu-miR-466i-3p, mmu-miR-132-3p, mmu-miR-29b-1-5p, mmu-miR-24-3p, mmu-miR-669o-3p, mmu-miR-3065-5p, mmu-miR-107-3p, mmu-let-7b-5p, mmu-miR-3473c, mmu-miR-5116, mmu-miR-5135
